# regulation of thyroid hormone generation

Organism: Homo sapiens
Source: Gene Ontology annotations
Aspect: biological process
Evidence codes: NAS non-traceable author statement

Any process that modulates the frequency, rate or extent of thyroid hormone generation.

Genes annotated directly (4):
- DUOXA1 (dual oxidase maturation factor 1): involved in, NAS PMID:25761904
- DUOX1 (dual oxidase 1): involved in, NAS PMID:25761904
- DUOX2 (dual oxidase 2): involved in, NAS PMID:25761904
- DUOXA2 (dual oxidase maturation factor 2): involved in, NAS PMID:25761904

Complexes and other annotated entities (2):
- DUOX2-DUOXA2 dual oxidase complex: involved in, NAS PMID:25761904
- DUOX1-DUOXA1 dual oxidase complex: involved in, NAS PMID:25761904

Further genes annotated to more specific terms (4):
PAX8 HPN SLCO1C1 GATA3

Identifier: GO:2000609
Parent terms: is a regulation of hormone metabolic process
Regulates: regulates thyroid hormone generation
Child terms with annotated genes: positive regulation of thyroid hormone generation (4)
